Organism: Mus musculus
Source: Rat Genome Database disease ontology annotations
Evidence codes: IAGP association of genotype and phenotype; IDA direct assay; ISO sequence orthology

Genes annotated directly (96):
- Surf1 (surfeit gene 1): ISO from ClinVar PMID:10443880
- Dars2 (aspartyl-tRNA synthetase 2 (mitochondrial)): ISO from ClinVar PMID:23216004
- Rmnd1 (required for meiotic nuclear division 1 homolog): ISO from ClinVar PMID:24033266
- Hadhb (hydroxyacyl-CoA dehydrogenase trifunctional multienzyme complex subunit beta): ISO PMID:8651282
- Tmem126b (transmembrane protein 126B): ISO from ClinVar PMID:25741868
- Ndufa6 (NADH:ubiquinone oxidoreductase subunit A6): ISO from ClinVar PMID:30245030
- Tmem70 (transmembrane protein 70): ISO from ClinVar PMID:17576681
- Vars2 (valyl-tRNA synthetase 2, mitochondrial): ISO from ClinVar PMID:25741868
- Wars2 (tryptophanyl tRNA synthetase 2 (mitochondrial)): ISO from ClinVar PMID:25741868
- mt-Nd4 (NADH dehydrogenase 4, mitochondrial): ISO from ClinVar PMID:14581685
- Ndufb7 (NADH:ubiquinone oxidoreductase subunit B7): ISO from ClinVar PMID:25741868
- mt-Co2 (cytochrome c oxidase II, mitochondrial): ISO from ClinVar PMID:14733964
- Foxred1 (FAD-dependent oxidoreductase domain containing 1): ISO from ClinVar; ISO from CTD PMID:20818383
- Ears2 (glutamyl-tRNA synthetase 2, mitochondrial): ISO from ClinVar PMID:25741868
- Coq2 (coenzyme Q2 4-hydroxybenzoate polyprenyltransferase): ISO from ClinVar PMID:25741868
- Tk2 (thymidine kinase 2, mitochondrial): ISO from ClinVar PMID:12493767
- Cox4i1 (cytochrome c oxidase subunit 4I1): ISO from ClinVar PMID:25741868
- Abcb7 (ATP-binding cassette, sub-family B member 7): ISO from ClinVar PMID:25741868
- Hmgcs2 (3-hydroxy-3-methylglutaryl-Coenzyme A synthase 2): ISO from ClinVar PMID:25741868
- Mgme1 (mitochondrial genome maintenance exonuclease 1): ISO from CTD PMID:23313956
- Aars2 (alanyl-tRNA synthetase 2, mitochondrial): ISO from ClinVar PMID:21549344
- Slc52a2 (solute carrier protein 52, member 2): ISO from ClinVar PMID:22864630
- mt-Nd3 (NADH dehydrogenase 3, mitochondrial): ISO from ClinVar PMID:11456298
- Coq8a (coenzyme Q8A): ISO from ClinVar PMID:25741868
- Gfer (growth factor, augmenter of liver regeneration): ISO from ClinVar PMID:25741868
- mt-Th (tRNA histidine, mitochondrial): ISO from ClinVar PMID:14967777
- mt-Tw (tRNA tryptophan, mitochondrial): ISO from ClinVar PMID:10762520
- Ndufs1 (NADH:ubiquinone oxidoreductase core subunit S1): ISO from ClinVar PMID:25741868
- Camk2a (calcium/calmodulin-dependent protein kinase II alpha): ISO from CTD PMID:30673822
- Mecr (mitochondrial trans-2-enoyl-CoA reductase): ISO from ClinVar PMID:17576681
- mt-Ta (tRNA alanine, mitochondrial): ISO from ClinVar PMID:14569122; ISO from ClinVar PMID:16476954
- mt-Tn (tRNA asparagine, mitochondrial): ISO from ClinVar PMID:10332045
- Yars2 (tyrosyl-tRNA synthetase 2 (mitochondrial)): ISO from ClinVar PMID:28812649
- Eif2b3 (eukaryotic translation initiation factor 2B, subunit 3): ISO from ClinVar PMID:25741868
- Kif1a (kinesin family member 1A): ISO from ClinVar PMID:25741868
- mt-Tk (tRNA lysine, mitochondrial): IAGP from MouseDO; ISO from ClinVar PMID:12737626
- Echs1 (enoyl Coenzyme A hydratase, short chain, 1, mitochondrial): ISO from ClinVar PMID:25741868
- Oxa1l (oxidase assembly 1-like): ISO from ClinVar PMID:30201738
- Idh2 (isocitrate dehydrogenase 2 (NADP+), mitochondrial): ISO from ClinVar PMID:25741868
- mt-Cytb (cytochrome b, mitochondrial): ISO from ClinVar; ISO from ClinVar PMID:10502593
- Gstp1 (glutathione S-transferase, pi 1): ISO from CTD PMID:30673822
- Mpv17 (MpV17 mitochondrial inner membrane protein): ISO from CTD PMID:18818194
- mt-Tl2 (tRNA leucine 2, mitochondrial): ISO from ClinVar PMID:10332036
- mt-Rnr1 (12S rRNA, mitochondrial): ISO from ClinVar PMID:20100600
- Ndufaf6 (NADH:ubiquinone oxidoreductase complex assembly factor 6): ISO from ClinVar PMID:25741868
- Pla2g6 (phospholipase A2, group VI): ISO from ClinVar PMID:18414213
- Esr1 (estrogen receptor 1 (alpha)): ISO from CTD PMID:30673822
- Ndufaf8 (NADH:ubiquinone oxidoreductase complex assembly factor 8): ISO from ClinVar PMID:25741868
- Pus1 (pseudouridine synthase 1): ISO from ClinVar PMID:25741868
- Cox20 (cytochrome c oxidase assembly protein 20): ISO from ClinVar PMID:25741868
- mt-Tp (tRNA proline, mitochondrial): ISO from ClinVar PMID:32419253
- Ttc19 (tetratricopeptide repeat domain 19): ISO from ClinVar PMID:25741868
- mt-Tm (tRNA methionine, mitochondrial): ISO from ClinVar PMID:32906214
- Mccc2 (methylcrotonoyl-Coenzyme A carboxylase 2 (beta)): ISO PMID:11170888
- Slc25a4 (solute carrier family 25 (mitochondrial carrier, adenine nucleotide translocator), member 4): IDA PMID:10220377; ISO from ClinVar PMID:25741868
- mt-Tl1 (tRNA leucine 1, mitochondrial): ISO from ClinVar PMID:10660592
- Syt1 (synaptotagmin I): ISO from ClinVar PMID:15456828
- Cadm1 (cell adhesion molecule 1): ISO from CTD PMID:30673822
- mt-Co3 (cytochrome c oxidase III, mitochondrial): ISO from ClinVar PMID:11063732
- mt-Tf (tRNA phenylalanine, mitochondrial): ISO from ClinVar PMID:32419253
- mt-Te (tRNA glutamic acid, mitochondrial): ISO from ClinVar PMID:12393175
- mt-Tc (tRNA cysteine, mitochondrial): ISO from ClinVar PMID:31965079
- Polg (polymerase (DNA directed), gamma): ISO from ClinVar PMID:11431686; ISO from CTD PMID:18716558
- Dguok (deoxyguanosine kinase): ISO from ClinVar PMID:25741868 | susceptibility, ISO PMID:11687800
- mt-Atp6 (ATP synthase 6, mitochondrial): ISO from ClinVar PMID:10590437; ISO from ClinVar PMID:11198506
- Mrps22 (mitochondrial ribosomal protein S22): ISO from ClinVar PMID:25741868
- Trit1 (tRNA isopentenyltransferase 1): ISO from ClinVar PMID:25741868
- Casp8 (caspase 8): ISO from CTD PMID:30673822
- mt-Ts1 (tRNA serine 1, mitochondrial): ISO from ClinVar PMID:10094190
- mt-Nd6 (NADH dehydrogenase 6, mitochondrial): ISO from ClinVar PMID:25741868
- mt-Tv (tRNA valine, mitochondrial): ISO from ClinVar PMID:15320572
- Twnk (twinkle mtDNA helicase): ISO from ClinVar PMID:11431692
- mt-Ts2 (tRNA serine 2, mitochondrial): ISO from ClinVar PMID:25741868
- mt-Tt (tRNA threonine, mitochondrial): ISO from ClinVar PMID:1645537
- Trp53 (transformation related protein 53): ISO from CTD PMID:30673822
- Aco2 (aconitase 2, mitochondrial): ISO from ClinVar PMID:25741868
- mt-Nd1 (NADH dehydrogenase 1, mitochondrial): ISO from ClinVar PMID:10976107
- Mrpl39 (mitochondrial ribosomal protein L39): ISO from ClinVar PMID:25741868
- Coq8b (coenzyme Q8B): ISO from ClinVar PMID:25741868
- C1qbp (complement component 1, q subcomponent binding protein): ISO from ClinVar PMID:25741868
- Sco1 (SCO1 cytochrome c oxidase assembly protein): ISO from CTD PMID:17182746
- Tufm (Tu translation elongation factor, mitochondrial): ISO from ClinVar PMID:25741868
- Nos2 (nitric oxide synthase 2, inducible): ISO from CTD PMID:16157314
- Sod2 (superoxide dismutase 2, mitochondrial): ISO from CTD PMID:9917329
- Mybpc3 (myosin binding protein C, cardiac): ISO from ClinVar PMID:12788380
- mt-Ty (tRNA tyrosine, mitochondrial): ISO from ClinVar PMID:11071502
- Ndufs4 (NADH:ubiquinone oxidoreductase core subunit S4): ISO from ClinVar PMID:10944442
- Map1lc3b (microtubule-associated protein 1 light chain 3 beta): ISO from CTD PMID:30673822
- mt-Nd5 (NADH dehydrogenase 5, mitochondrial): ISO from ClinVar PMID:10589546; ISO from ClinVar PMID:11102991
- Nubpl (nucleotide binding protein-like): ISO from CTD PMID:20818383
- Nol3 (nucleolar protein 3 (apoptosis repressor with CARD domain)): ISO from CTD PMID:19139834
- Opa1 (OPA1, mitochondrial dynamin like GTPase): ISO from ClinVar PMID:17722006
- Uqcrfs1 (ubiquinol-cytochrome c reductase, Rieske iron-sulfur polypeptide 1): IAGP from MouseDO
- Fanci (Fanconi anemia, complementation group I): ISO from ClinVar PMID:15477547
- Agk (acylglycerol kinase): ISO from ClinVar PMID:25741868
- Pdhx (pyruvate dehydrogenase complex, component X): ISO from ClinVar PMID:25741868

Genes annotated directly: ISO from ClinVar (12):
Sec23b, Atg12, mt-Co1, Hibch, Phkb, Ndufs7, mt-Nd4l, mt-Ti, Nars2, Dnm1l, mt-Nd2, Atp5f1a

Further genes annotated to more specific terms (268):
Iars2, Pet100, Isca2, Sdhaf1, Hspd1, Pex6, Slc25a21, Suclg1, Ryr1, Tars2, Coa5, Ndufb11, Tkfc, Il6, Cpt2, Gatad2b, Rdh12, Sdha, 1700066M21Rik, Atp5f1b, Vdac1, Aqp4, Ndufaf2, mt-Tq, Cox14,
Podxl, Timm22, Ndufs2, Ndufb10, Flad1, Atpaf2, Etfdh, Apoa4, Uqcc2, Polrmt, E4f1, Rp1, Ndufv2, Cars2, Vps13d, Rcbtb2, Suclg2, Wfs1, Gfm1, Fbn2, Mief2, Ndufaf5, Slc25a26, Mpc1, Etfb,
Mrpl49, Ndufs8, Mrps34, Samhd1, Etfa, Mrps7, mt-Atp8, Trmt5, Ndufa2, Uqcrb, Mrps2, Ppargc1a, Coq7, Pcx, Rnaseh1, Ercc8, Lyrm4, Cps1, Prickle3, Crls1, Rpgrip1, Cep290, Coq5, Cftr, Ptpmt1,
Pdss2, Pnpt1, Coa6, Fxn, Bola3, Mrpl44, Ppm1b, Cc2d2a, Qrsl1, Sdhd, Ciao1, Acadl, Cox6a2, Fdx2, Elac2, Lipt2, Mars2, Mto1, Coxfa4, Chchd10, Mtrfr, Iba57, Gatb, Ptcd3, Acadvl,
Nfs1, Tgfbr2, mt-Tg, Sco2, Prorp, Aptx, Mrps28, Cox8a, Sucla2, Ankrd11, Polg2, Cox5a, Mrm2, Dcc, Mtfmt, Fmc1, Ndufaf1, Sfxn4, Ndufa11, Tpk1, Coq9, Mrps25, Sod1, Tefm, Cox11,
Sdhb, Ikzf5, Dna2, Cox16, Cox10, Pdp1, Ndufa10, mt-Td, Serac1, Polr3a, Lrat, Timmdc1, Micos13, Thap1, Msto1, Slirp, Robo3, Pyroxd2, Pdss1, Mrpl3, Ndufa12, Ndufb8, Rrm2b, Slc25a3, Ndufaf3,
Ppa2, Bcs1l, Mipep, Cisd2, Ethe1, Camkmt, Htra2, Slc25a12, Tsc2, Mrps14, Txn2, Fdxr, Trmu, 2700049A03Rik, Ndufaf4, Tcirg1, Abca3, Atp5f1e, Isca1, Cox6b1, Tamm41, Gatc, Lyrm7, mt-Tr, Parl,
Pmpcb, Coa8, Lig3, Uqcrq, Arid1b, Atp6v0a4, Ndufs6, Tnf, Prepl, Mrpl12, Ndufb3, Gfm2, Ndufc2, Bap1, Ndufv1, Kdg4, Slc3a1, Atp5po, Il1b, Tsfm, Cox15, Ndufb9, Nrap, Pnpla8, Slc25a10,
Taco1, Sdhc, Tymp, Ndufs3, Dlat, Ndufa1, Shmt2, Th, Lipt1, Pck2, Pms2, Coq6, Nfu1, Osbpl7, Coa3, Prickle2, Il1a, Fars2, Madd, Cyc1, Agtr1a, Coq4, Abca2, Sardh, Trmt10c,
Mfn2, Aifm1, Top3a, Mrps23, Pet117, Atp2b2, Msh6, Fastkd2, Cplane1, Dld, Ndufa9, Timm8a1, Zmym2, Pdhb, Rpe65, Nsun3, Ncaph2, Lars2, Ephx1, Acad9, Adck2, Uqcc3, Rrm1, Col6a3, Gcsh,
Pdha1, Atp5f1d, Eya1, Timm50, Atp5mk, Lrpprc, Fbxl4, Prkn, Dnajc30, Mrps16, Slc19a3, Cox18, Uqcrc2, Tfam, Ndufa13, Mff, Guk1, Gtpbp3

Disease: mitochondrial metabolism disease
An inherited metabolic disorder that involves mitochondrial metabolism dysfunction.
Identifier: DOID:700
Synonyms: Mitochondrial Disease; mitochondrial diseases; Mitochondrial Disorder; Mitochondrial Disorders; Mitochondrial Electron Transport Chain Deficiencies; Mitochondrial Respiratory Chain Deficiencies
Parent terms: is a inherited metabolic disorder
Child terms with annotated genes: Bjornstad syndrome (1); coenzyme Q10 deficiency disease (12); deafness-dystonia-optic neuronopathy syndrome (2); Pearson syndrome (1); combined oxidative phosphorylation deficiency (61); multiple acyl-CoA dehydrogenase deficiency (8); mitochondrial complex I deficiency (55); mitochondrial complex II deficiency (4); ethylmalonic encephalopathy (1); hypomyelinating leukodystrophy 4 (2); hypotonia-cystinuria syndrome (4); mitochondrial DNA depletion syndrome (32); multiple mitochondrial dysfunctions syndrome (11); neurodevelopmental disorder with cardiomyopathy, spasticity, and brain abnormalities (1); neonatal severe encephalopathy with lactic acidosis and brain abnormalities (1); neurodevelopmental disorder with ataxia and brain abnormalities (1); mitochondrial Parkinson's disease (6); very long chain acyl-CoA dehydrogenase deficiency (2); developmental and epileptic encephalopathy 39 (1); mitochondrial pyruvate carrier deficiency (1); HMG-CoA synthase 2 deficiency (1); Wolfram syndrome 2 (1); mitochondrial complex III deficiency (12); mitochondrial complex V (ATP synthase) deficiency (10); sensory ataxic neuropathy, dysarthria, and ophthalmoparesis (5); optic atrophy 1 (2); GRACILE syndrome (2); sarcosinemia (1); Friedreich ataxia (3); pyruvate decarboxylase deficiency (8); pyruvate carboxylase deficiency disease (2); cytochrome-c oxidase deficiency disease (92); Leber hereditary optic neuropathy (30); HYPERMETABOLISM DUE TO UNCOUPLED MITOCHONDRIAL OXIDATIVE PHOSPHORYLATION 2 (1); Deoxyguanosine Kinase Deficiency (3); Mitochondrial Cardiomyopathy (5); Carnitine Palmitoyltransferase II Deficiency, Lethal Neonatal (1); Childhood Myocerebrohepatopathy Spectrum (1); Cowden-Like Syndrome (1); Mitochondrial Cytopathy (99); Mitochondrial Phosphate Carrier Deficiency (1); Spinocerebellar Ataxia with Epilepsy (1); Succinate-Coa Ligase Deficiency (2); Noninsulin-Dependent Diabetes Mellitus with Deafness (3); Late-Onset Carnitine Palmitoyltransferase II Deficiency (1); Leukoencephalopathy with Brainstem and Spinal Cord Involvement and Lactate Elevation (1); Encephalopathy due to Defective Mitochondrial and Peroxisomal Fission (3); carbamoyl phosphate synthetase I deficiency disease (2)
